Basophil, Peripheral blood
Homo sapiens, CellMarker 2.0

Cell Ontology: CL:0000767
Papers: Recombinant allergens promote expression of CD203c on basophils in sensitized individuals. The Journal of allergy and clinical immunology 2002 (PMID 12110828) | Evidence of in vivo basophil activation in chronic idiopathic urticaria. Clinical and experimental allergy : journal of the British Society for Allergy 2006 (PMID 16776678) | A novel tool for the detection of allergic sensitization combining protein microarrays with human basophils. Clinical and experimental allergy : journal of the British Society for Allergy 2007 (PMID 18028099) | Antigen-induced expression of CD203c on basophils predicts IgE-mediated wheat allergy. Allergology international : official journal of the Japanese Society of 2009 (PMID 19240377) | [The usefulness of CD203c expression measurement on basophils after activation with grass pollen and Dermatophagoides pteronyssinus antigens. Preliminary study]. Pneumonologia i alergologia polska 2009 (PMID 19468979) | Evidence of pathway-specific basophil anergy induced by peanut oral immunotherapy in peanut-allergic children. Clinical and experimental allergy : journal of the British Society for Allergy and Clinical Immunology 2012 (PMID 22805467) | Non-genomic inhibitory effect of glucocorticoids on activated peripheral blood basophils through suppression of lipid raft formation. Clinical and experimental immunology 2012 (PMID 22943204) | Activation of basophils is a new and sensitive marker of biocompatibility in hemodialysis. Artificial organs 2014 (PMID 24712758)
Tissue: Peripheral blood
Condition: normal

Marker genes (12):
- ENPP3 (ectonucleotide pyrophosphatase/phosphodiesterase 3): reported as CD203c; company (PMID ); experiment (PMID 12110828, 16776678, 19240377, 19468979, 22805467, 24712758)
- KIT (KIT proto-oncogene, receptor tyrosine kinase): reported as CD117; company (PMID )
- FceR1: experiment (PMID 33529167)
- FUT4 (fucosyltransferase 4): reported as CD15; company (PMID )
- CD69 (CD69 molecule): experiment (PMID 16776678)
- CPA3 (carboxypeptidase A3): experiment (PMID 35111153)
- MS4A2 (membrane spanning 4-domains A2): experiment (PMID 35111153)
- GATA2 (GATA binding protein 2): experiment (PMID 35111153)
- ITGAM (integrin subunit alpha M): company (PMID )
- CLC (Charcot-Leyden crystal galectin): experiment (PMID 35111153)
- IL3RA (interleukin 3 receptor subunit alpha): reported as CD123; company (PMID ); experiment (PMID 33529167)
- CD63 (CD63 molecule): experiment (PMID 16776678, 18028099, 22805467, 22943204, 24712758)
